Mitochondrial calcium uniporter complex - cg4704 variant (MCUNI-T)
Drosophila melanogaster, FlyBase gene groups

Identifier: FBgg0001890
Parent terms: subgroup of Mitochondrial calcium uniporter complexes (MCU-CPXS)

Members (4):
EMRE, MCU, CG4704, MICU3
